# ATP5G2

Organism: Homo sapiens
Source: miEAA, NPInter mature

microRNAs (50):
- hsa-miR-101-3p
- hsa-miR-1244
- hsa-miR-125a-3p
- hsa-miR-125b-1-3p
- hsa-miR-126-3p
- hsa-miR-1298-5p
- hsa-miR-139-3p
- hsa-miR-144-3p
- hsa-miR-146a-3p
- hsa-miR-146b-5p
- hsa-miR-149-3p
- hsa-miR-16-1-3p
- hsa-miR-185-3p
- hsa-miR-200a-3p
- hsa-miR-200b-3p
- hsa-miR-202-3p
- hsa-miR-2053
- hsa-miR-21-3p
- hsa-miR-2117
- hsa-miR-2355-5p
- hsa-miR-3065-3p
- hsa-miR-3150a-3p
- hsa-miR-3192-5p
- hsa-miR-324-3p
- hsa-miR-339-3p
- hsa-miR-362-5p
- hsa-miR-369-3p
- hsa-miR-374c-5p
- hsa-miR-382-5p
- hsa-miR-4261
- hsa-miR-4319
- hsa-miR-4324
- hsa-miR-493-5p
- hsa-miR-494-3p
- hsa-miR-496
- hsa-miR-500b-5p
- hsa-miR-511-5p
- hsa-miR-544b
- hsa-miR-548c-3p
- hsa-miR-548l
- hsa-miR-582-3p
- hsa-miR-590-3p
- hsa-miR-593-3p
- hsa-miR-629-3p
- hsa-miR-655-3p
- hsa-miR-661
- hsa-miR-664a-3p
- hsa-miR-7153-5p
- hsa-miR-9-5p
- hsa-miR-942-5p
